Arf3
Mus musculus, miEAA, NPInter mature

microRNAs (6):
mmu-miR-148a-3p, mmu-miR-148b-3p, mmu-miR-152-3p, mmu-miR-1933-3p, mmu-miR-3099-3p, mmu-miR-540-3p
